coloncancerdown
Homo sapiens, Enrichr library Enrichr Users Contributed Lists 2020

Set type: gene lists contributed by users
Resource: https://maayanlab.cloud/Enrichr

Genes (215):
ABCA8, ABCG2, ADAMDEC1, ADCY2, ADGRG7, ADH1A, ADH1B, ADH1C, ALPG, ALPI, ALPP, AMPD1, ANK2, ANPEP, AOC3, AQP1, AQP8, ASPA, ATP1A2, BCHE, BEST2, BMP3, BMP5, BRINP3, C7,
CA1, CA2, CA4, CA7, CCL15, CCL19, CCL21, CCL23, CCL5, CCL8, CD36, CD37, CDA, CDH19, CDKL1, CDKN2A, CDKN2B, CEACAM21, CES2, CFH, CFHR1, CFHR2, CHAD, CHGA, CHGB,
CHP2, CHRDL1, CHRNA1, CLDN8, CMAHP, CNN1, CNNM2, CP, CPB1, CPM, CR2, CXCL12, CXCL13, CYBRD1, DENND5B, DPP4, DPT, DPYD, DUSP1, EDIL3, EDN3, EFEMP1, EPB41L3, EPHA3, EPHA7,
EXOSC7, F13A1, FABP4, FAM107A, FAM13C, FBLN1, FEV, FGF9, FMN2, FN1, FXYD1, GCG, GCNT2, GHR, GPM6B, GPNMB, GPX3, GREM1, GUCA2A, GUCA2B, GULP1, HAPLN1, HPGD, HSD17B2, HSD3B1,
HSD3B2, IFIT1, IFIT1B, IGF1, IGFBP3, IGHM, IGKC, IGLC7, IL1R2, IL6R, INSM1, KCTD12, KIF5C, KNG1, L1CAM, LGALS2, LGI1, LMOD1, LPAR1, LRRN2, MALL, MCOLN2, MEIS1, MEOX2, MEP1A,
MFAP4, MFAP5, MS4A1, MST1, MST1L, MT1X, MT2A, MYH11, MYLK, NAALADL1, NAP1L3, NCF1, NCF1B, NCF1C, NDN, NEGR1, NEUROD1, NKX2-3, NPY, NR3C1, NR5A2, PCK1, PDE2A, PDE3A, PDE6A,
PDZK1, PDZK1P1, PHLPP2, PIK3CG, PLP1, PNLIPRP2, POSTN, PRKCB, PTN, PTPRR, PYY, PYY3, RAB3B, RFX6, RSPO2, RTN1, RUNDC3B, SCG2, SCGN, SCN9A, SCNN1B, SECTM1, SETBP1, SFRP1, SI,
SLC15A1, SLC17A4, SLC22A4, SLC25A34, SLC26A2, SLC26A3, SLC4A4, SNAP25, SPARCL1, SPIB, SPINK2, SPINK5, SPON1, SST, STMN2, TBC1D9, TMEM171, TMEM37, TMEM72, TNFRSF17, TNXA, TNXB, TPH1, TRAF3IP3, TSPAN7,
TTR, TUSC3, UGT2B10, UGT2B11, UGT2B15, UGT2B17, UGT2B28, UGT2B4, UGT2B7, UNC5C, VIP, VSTM2A, WASF3, YME1L1, ZG16
